# monocarboxylic acid transmembrane transporter activity (GO:0008028)

Organism: Drosophila melanogaster
Source: FlyEnrichr library GO Molecular Function 2018
Set type: genes annotated to a Gene Ontology molecular function

Genes (20):
Indy Indy-2 CG8028 Targ CG8034 CG9396 out VGAT Sln CG14196 CG9399 CG8468 CG32832 Prestin hrm CG8051 Mct1 Mpc1 CG13907 CG8389
